Gene set: cenpc
Organism: Homo sapiens
Source: Harmonizome dataset GeneRIF Biological Term Annotations
Set type: biological term
Association: gene-biological term associations from literature-supported statements describing functions of genes
Measurement: association by literature curation

Genes (10):
- CENPA (centromere protein A)
- CENPB (centromere protein B)
- CENPC (centromere protein C)
- CENPCP1 (centromere protein C pseudogene 1)
- CENPH (centromere protein H)
- DNMT3B (DNA methyltransferase 3 beta)
- MIS12 (MIS12 kinetochore complex component)
- MIS18BP1 (MIS18 binding protein 1)
- SUMO1 (small ubiquitin like modifier 1)
- SUMO2 (small ubiquitin like modifier 2)
